Organism: Homo sapiens
Source: TFLink, small- and large-scale evidence

Targets (1177):
ZDHHC1, PRMT7, NME1, RERE, ASCC3, L3HYPDH, FUBP1, RPS7, ZNF74, ACOX3, MEAF6, GRIN1, ANKRD13C-DT, TTLL1, KIF21A, UCHL3, MFN2, CHRD, OSBPL6, GLIPR1L1, NFKBIZ, LACTB, NACAD, TPI1, BIRC2,
FIMP1, RCC1, SEMA3F, KLF11, HAUS8, HSPE1-MOB4, ADORA2A, ACAP2, OTOA, GALNT2, RGMA, TSEN34, ANKMY1, PPFIA3, PKM, HPSE, HOXD8, TMEM171, SOS2, HELZ, MOSPD2, STKLD1, CD68, ANKRD13A, MYO1B,
MGAT3, MARCHF5, TBX6, RNF19B, TEX38, AK2, CAMK2D, SFSWAP, ADCY1, KCTD13, TRBV17, EGLN1, C2orf76, LYPD6, NELFA, TTLL7, RBBP4, CHSY1, ICAM3, PKN2, LBHD1, PTPA, PPIC, KCTD20, TRAIP,
LRRC4, NDOR1, DSE, ABL2, SUSD4, ZNF345, PATJ, PARP16, CMIP, PLCB2, SLC40A1, GUK1, TNNC2, MYO9A, CAMK4, PCYOX1, NAPA, DICER1, ADPGK, ZNRF2, UBAP2L, B3GALNT2, LRRC28, ABLIM2, UROD,
AIG1, TNIP2, IL5, ZXDC, MACIR, FANCB, PKMYT1, RBM17, UBA5, CDK12, FLT4, SF3B2, EDC4, PDE4A, PYGO2, RHOBTB3, DDX51, PADI1, MKI67, BCAP29, DEGS1, ANP32B, AANAT, STX11, TRIM52,
PRELID3B, LDHA, GPSM2, LOX, BLVRB, UROS, ADGRG6, OLFML2B, TUBA1C, DUS2, ACAD10, AK5, FAM234B, RBBP9, NFIX, CDC42BPA, IFNAR1, IQCH, APRT, ZMIZ2, MLF2, PEDS1, BCL2L11, MARK2, SLC66A2,
PDP2, PPP2CA, CALCR, CTSH, AKTIP, ARHGAP28, HIPK3, NOS1AP, DRC3, USP25, PYCR2, SPRY1, SLC66A3, ARID4B, MAPK9, DOCK7, MKNK1, CNEP1R1, SAMD4A, PEX6, MYH10, AP3S1, TRMU, PPP1R1C, TMTC3,
PTBP3, SDC1, MCM3AP, POLG, MISFA, SYVN1, RFX2, RHBDF2, RBM14, PTPRJ, POLD3, KLHL11, ERC1, APLP2, NGFR, LMAN2, MBLAC2, NSG1, FBF1, WAPL, PIERCE1, MTCL2, PRRC1, NDUFV3, RPAP2,
MAG, CPEB3, SLC12A7, EFCAB6, USP39, MTA2, TSEN54, MTR, PSMB4, SFT2D2, RCAN1, DPM1, ADRM1, CENPP, INSYN1, USP3, SSBP1, NPPB, WTAP, ZNF329, NIPAL2, CHD1, ZYG11B, NAE1, SLC35F3,
COL19A1, ZNF428, CELF6, HLCS, FITM2, SAMD5, COG1, ACADS, GCAT, PLSCR3, PAWR, SEPTIN1, TRIM14, MRPL12, SRSF1, NFYC, PKD2, UBE2Z, DYNC1LI1, ASH1L, CDYL, STX10, HNRNPH1, DIPK1A, MEAK7,
ABCC11, ZBTB2, CIT, DMXL1, BIVM, DGAT2, RLIG1, ADAM15, NCOR1, GPS2, TCF25, MYO18A, TRNP1, SLC35E1, CPQ, TM9SF3, XBP1, EXOC5, ANKRD20A8P, ZNF264, RSBN1L, ANKRD6, TTC23, MXD1, MED31,
CHPF2, SMAD5, CLTB, PRMT2IP, RANBP2, MSH3, C1QBP, ELAVL4, MTHFS, PAXIP1, USP47, CYB5D2, MYL12A, ZNF706, QKI, CLN5, RSPO1, SCAF8, BAG5, KRT23, RMND5B, IMP3, ISM1, DENND4C, TSC22D2,
OGFOD3, AZIN2, HSD17B14, CCDC47, RUNDC3B, PACS2, EXOSC4, PPP4R3A, YTHDF2, ANO10, CNIH3, CYREN, DYNC2I2, KIF9, ERI2, CHPT1, RAD50, CKAP5, SNX9, ACBD7, WDR4, IGFBP3, HOXD3, SLC22A23, RALGPS2,
OXSR1, TMEM50B, PWP1, SYN2, SRCAP, MED13L, HYLS1, ARPIN, AFDN, GCLM, DUSP28, PNRC2, CFAP99, DDX19A, LIMA1, TRIM11, UBE2D1, CASD1, SEC31A, ATP5F1D, MAPKAPK5, CNOT6, DNAJC2, FAM169A, MAP1LC3B,
IPO13, TDP2, GADD45A, PTP4A2, TRIM47, DALRD3, NGRN, CACNA1G, SH3BP2, TCP11L1, WRNIP1, CDCA8, IL15RA, SNX21, ZC3HAV1, POLR3G, MT-ND1, TBK1, CTR9, SCN8A, ZNF134, TMCO1, CBX1, LYPD1, GLUL,
CDR2, GDF6, CELSR1, PDCD2L, TRMT9B, CFLAR, NOD2, KDM7A, GPRC5C, FECH, IFNGR1, TRAPPC10, RSL24D1, ARSG, CEP89, LAGE3, SPOP, PSMC1, SLC4A8, PPAN, PLEKHF1, PPARG, OSCP1, SMIM13, CCDC88C,
EIF4A1, LRRC59, GGPS1, ZCCHC17, SH2D2A, SLC75A1, EIF4A3, DBNL, LRPPRC, SPTBN4, BMP4, C7orf57, GUSB, EZH2, NUP153, SLC25A36, URB2, ACOT13, SYNJ2, GTF2F1, WDR47, ZSCAN32, SOD2, BECN1, IGF2BP3,
MKS1, TTC32, ZNF219, KHDRBS1, JKAMP, RRAGD, TMX4, ELAVL1, NYAP1, PEX11B, ZCCHC9, DYNLT2, SNX33, CAMK2G, PLBD2, IGSF9B, IGSF11, GLB1L3, LRRC8C, CD276, E4F1, ACSL3, DGKE, PRDM2, SNRNP40,
HSPE1, PTPN18, C1orf50, DBNDD2, ACTR3B, ZZEF1, MLST8, GTF2I, TMEM178B, FKBP10, PPA1, NDUFB10, RAVER2, FJX1, LDHB, MANEAL, ISG20, DUSP6, CCNQ, B4GALT6, ITPRIP, COL6A1, COA8, ATG10, MEGF8,
ST6GALNAC3, DOC2A, IQGAP3, AP3D1, COQ8A, ATXN2, RAG1, SFXN1, HSD11B2, GON4L, THTPA, GIPC2, USP4, TENT4B, LYSET, ITPRIPL2, PPP2R5A, GATAD2A, MED15, DIP2A, PPIA, AIFM1, RAD23A, CXCR6, AEBP2,
ZNF331, CHEK1, ZNF398, MTHFR, AK4, YIPF4, CDK5RAP1, ROR1, GALT, WEE1, PEDS1-UBE2V1, KLHL18, PALS2, PDIA5, PRELID1, RBBP6, PINK1, HEXD, KRI1, NET1, OSTM1, FOXJ3, LENG8, TP53BP2, CGGBP1,
HDAC4, GFER, ZNF655, DNM1L, PLCG1, MAST3, CCNJL, AP5M1, IRX3, SEPTIN10, FOXJ2, SALL1, PDCD6IP, LARP1B, IQCE, G3BP2, CLSTN2, CCN6, PIGP, CALCOCO2, ATP6V1G2, MRS2, CFDP1, RPLP1, ADAMTSL3,
PTCRA, SETBP1, COL4A2, LRATD2, STRADB, GLMN, TMEM201, AKIRIN1, DLST, TRMT10A, IPO5, ATPAF1, SLC24A4, DRD1, LMO2, EXOSC3, ARFIP1, FAM184A, VCF1, RPS6KL1, ARID1B, WDFY3, BCCIP, ITGA11, COL20A1,
GLCCI1, TUBD1, PRR7, TTC33, AGBL5, ACKR5, PDZRN3, ZNF843, LUC7L, ALKBH7, NBPF3, PHF10, DLX1, FUS, ZBED8L, ARV1, NKAIN1, SELENOS, FOXF2, ELOVL7, C3orf38, PRR5, FSCN1, KCNK7, PLD1,
RAB23, USP13, COBLL1, ESYT2, MAP7D1, SIGMAR1, C17orf100, CRACDL, SLFN5, ALKBH5, MOCS1, ITGA4, HIVEP3, TMEM150B, FAM217B, TMEM248, CENPT, HBEGF, TSPAN9, FANCA, KCNK1, PARL, METTL23, NFATC3, FRMD8,
SLC22A4, MTMR4, MAN2A2, EMX1, DHX30, NUDCD2, SYT9, MTMR2, MICU3, PEAR1, PLCL1, C2CD5, TGFBRAP1, STARD8, TXNDC15, ZNF697, CDC40, PATZ1, PHF5A, PNPLA2, RPS6KB1, MYO9B, C2orf42, LGR4, ACAT2,
CBR3, CCN2, HSPD1, MIER1, AOPEP, TMEM165, LIMS1, ACP6, SUV39H2, MFSD11, UACA, NMRAL1, ANGPTL6, STUM, SEMA4B, COL6A3, YPEL2, SELENOI, CEP57L1, PDK3, EDEM1, TSEN15, GPN3, ZSWIM6, CEP43,
PIBF1, SCN5A, PDXDC1, RBM20, MYB, MDM4, TSTD2, LRIG3, RRM2, MCCC1, PIK3C2B, RTN1, YY1AP1, KCNJ2, AFF1, BNIP3, PHF21A, RGS6, EEF1AKMT1, PSMD9, FLCN, TSSK3, ZNF385B, UTP14A, TSPAN12,
RERGL, GCFC2, RASSF1, LYRM1, RSPO3, NCOA1, SHH, KLHL24, TIAM2, KDM5B, VDR, TCOF1, SFMBT1, SHISAL2B, PNMT, RAP2B, HTR1B, IRF2BP2, PDCD5, HAPLN1, COTL1, PNKD, C5orf63, ACOT6, INO80B-WBP1,
WDR45B, FEZ1, SAFB, ARPC5L, RNF24, HNRNPAB, OTUB1, LSM14A, INO80B, PCSK6, C7orf25, HNRNPA0, HDGFL3, ALDOA, SRM, PKP4, OBSL1, AURKAIP1, DNM3, SLC25A24, HACD3, TBC1D8, OST4, STK32C, ABCB10,
CDC27, SV2B, GOPC, CAPN5, CDH23, AZI2, MICALL1, KCNK12, PDCD2, MACF1, EPM2A, BRICD5, SLC35B3, ACOT7, CADM2, DNAH14, PRICKLE1, HSDL2, PML, PPIL4, SLC16A6, EIF2B3, TATDN2, HDAC2, SSU72,
ALS2, ATP1B1, COL2A1, UAP1L1, WDR26, PAG1, BRAF, YBEY, NUP85, PIWIL4, DAG1, KLHL25, INKA2, SAMD11, ADGRF3, DNAJB5, MYBL1, CD320, HPS6, MAML1, SEMA6D, DDX42, GSDMA, DPP8, ALDH3B1,
EXOSC10, POLE, SLC22A2, RP9, UBE3A, IMPDH1, TMEM175, APBA3, PHRF1, ZNF155, SPATA18, PTTG1IP, PSMG1, DNAJB4, TAF12, RNF13, CROT, HECTD3, C15orf61, PALM, KRCC1, TYK2, UBTF, NKAIN2, RNF187,
AKAP8, GYG1, JADE3, MCL1, KIAA1958, DDX3X, PPP1R3C, USP33, AMZ2, PHACTR2, RAB7A, NHSL1, ABCA3, CYSTM1, ZNF584, ZNF615, PALM2AKAP2, DLX6, ZKSCAN5, TMEM39B, CLCN6, COMMD6, TACO1, AGA, PIK3R2,
B4GALT4, PLCG2, ICAM5, PTP4A1, TSLIG1, CCDC38, DPYSL3, AXIN2, STXBP2, CRPPA, MMP25, KIF3A, CDADC1, ZDHHC23, ELL, MAP3K3, DCUN1D3, INO80E, DRC8, CDC14B, EIF4ENIF1, PRC1, CRTC3, ZCCHC18, ACBD3,
JMJD1C, ATP13A1, IMMT, MARK1, GORASP2, OSMR, PSD3, STK32A, PNLIPRP1, PTBP2, ELOA, ARPIN-AP3S2, CCBE1, CNRIP1, NEMP2, SLC22A5, YKT6, TRAK2, LGALS3, BOC, AKNAD1, FAM174C, MAT2A, C4orf36, ZNF613,
SPEF2, NOC4L, CCNK, LRRC20, RNF4, ROMO1, RELA, ACAD11, PKIG, AGO3, JPT1, RPL14, VTI1B, TMEM135, ZNF174, TUBB2A, WDR90, NEIL1, MTHFD1L, MEF2D, ATRNL1, TMEM114, CTBP2, PPP1R13B, ADAMTS17,
HEXIM2, CFAP206, TARS3, EEA1, BRAP, PNPLA8, IER2, SNRNP70, ATG12, CANX, FBXL3, DNAJC14, RGS7, F3, CPLX2, DNAJC1, PSMC5, SRSF2, KCNS3, GVQW1, ZFYVE9, ACD, PPP1R8, CLDN16, CDCA7L,
MPC1, ELAC2, DYNLT1, GLS, MGAT1, ZFP1, CCNYL1, LRRC8D, C5orf24, TBX2, PAQR9, RASIP1, RPLP2, P3H4, YIPF6, UGCG, PLEKHA5, MYLIP, SENP3, TP53TG5, RABGAP1L, LRRC49, VSNL1, ARIH1, GIT2,
FKBP8, ACAN, ZFYVE28, AKAP7, MBTPS1, NEO1, ZNF233, ABHD18, PRKAR1A, YY1, CDK13, MAST1, WIPI2, PHOSPHO1, DNER, STYXL1, DHFR, AKAP1, DAP3, BMPR1A, IL1R1, SESN1, HDAC7, DBI, FTSJ3,
TRIM37, LCN9, CMKLR2, PARP12, TAB2, WDR25, PABPC4, C1orf122, BCL9, THAP9, LMO7, MTNAP1, ERAP1, SEPHS2, COL4A1, SRGAP1, MBOAT1, PPP6R1, BCAR3, NIPSNAP1, DUSP22, C10orf143, PSEN2, RIPOR1, SFTPC,
AMDHD1, THAP10, CPD, RPS21, LEF1, HPS5, ASPSCR1, CREB1, TMEM170B, ABCB6, LIPT2, SLC60A1, PGD, FDXR, VRK2, JMJD6, KAT6B, ACTR2, STYX, NBPF1, RNF217, NCDN, BPTF, ASNS, ARRB1,
PROKR1, GTF2H1, RAB40C, ENTREP3, SEPTIN4, OLIG1, FAM120C, TXNDC5, ZNF721, ASIC3, EHD4, COQ9, ZCWPW2, TRAPPC3, TMEM203, NDUFS6, PSMC2, GMNN, TUBGCP6, HMMR, SPRY4, HUNK, PGR, TFRC, PXK,
STUB1, GNB4, MBOAT7, ADAP2, PTPRG, PGPEP1, FZD8, LONRF1, ADAMTS1, SDK1, ITGA3, IFFO2, SLC16A1, PITPNC1, TMEM25, KDM2A, NOL8, FAM174B, SLC7A6OS, XPO6, CPT2, DLL1, QTRT1, PWWP2A, LTAP1,
NRG2, NDUFA11, CBR1, PMS1, GPR180, CEP290, SEC61A1, MIR9-1HG, EIF5, SIVA1, LGI3, ROCK1, PXT1, ERBIN, ECHDC2, SRSF10, HIRIP3, PRPH, GALNS, NKX6-1, MTTP, SNX24, SENP8, CCDC57, PCNT,
AHCYL1, AKAP8L, FMNL2, SINHCAF, RSAD1, ZNF786, PPIF, UHMK1, ERMP1, ZNF483, PNPLA7, ITGB1, KRTAP12-1, NCBP1, PSME3, RASGRF2, ELOVL2, ENDOV, H2BC26, HMOX2, MDH2, GBF1, ORMDL1, TTK, SCO1,
SEC61A2, BMI1, GAK, HTATSF1, FLVCR1, ZRANB3, MAPT, RAD52, RAB3A, BRF1, PPFIA1, ZDHHC5, ABHD5, HAPSTR1, HNRNPU, GEMIN5, SURF4, MRPS23, MRPL36, DDI2, UPF1, ZBED5, ZNF771, MFSD8, NAGLU,
SIX4, BCL11A

Transcription factor: ZNF224 (zinc finger protein 224)
